Set: KAT2A CH12.LX mm9
Species: Mus musculus
Database: Enrichr library ENCODE TF ChIP-seq 2015
Set type: target genes near binding peaks of a transcription factor in ChIP experiments
Resource: http://genome.ucsc.edu/ENCODE/downloads.html

Genes (2000):
0610040B10Rik, 0610040F04Rik, 1110002L01Rik, 1110020A21Rik, 1110065P20Rik, 1600012H06Rik, 1700016L04Rik, 1700052K11Rik, 1700084E18Rik, 1700096K18Rik, 1810030O07Rik, 1810062O18Rik, 2300009A05Rik, 2310011J03Rik, 2310022A10Rik, 2410002F23Rik, 2410004B18Rik, 2410012E07Rik, 2510039O18Rik, 2700049A03Rik, 2810013P06Rik, 2810029C07Rik, 2900009J06Rik, 3110009E18Rik, 3110045C21Rik,
4632427E13Rik, 4732416N19Rik, 4833439L19Rik, 4930404I05Rik, 4930412C18Rik, 4930426L09Rik, 4930471M09Rik, 4930502E09Rik, 4930579K19Rik, 4930593A02Rik, 4931440P22Rik, 4933405L10Rik, 4933430I17Rik, 4933433G15Rik, 5430402O13Rik, 5430405H02Rik, 5730455P16Rik, 6030458C11Rik, 6230400D17Rik, 6330418K02Rik, 6720483E21Rik, 6820431F20Rik, 8430429K09Rik, 9130401M01Rik, 9330151L19Rik,
9530051G07Rik, A130010J15Rik, A230056J06Rik, A230056P14Rik, A430035B10Rik, A930007I19Rik, A930015D03Rik, AA543186, AA987161, Aaas, Aar2, Aars2, Aatf, Abcb7, Abcb8, Abcd4, Abcf1, Abhd10, Abhd16a, Abhd17a, Abhd4, Abi1, Abl2, Abt1, Abtb3,
Acaa1a, Acad10, Acadsb, Acadvl, Acbd3, Acot7, Acox1, Acsf3, Actb, Actn4, Actr2, Actr5, Actr6, Acvr2a, Adipor1, Adk, Adpgk, Adprh, Adprs, Afg3l2, Agpat1, Agpat4, Agpat5, Ahcy, Ahcyl1,
AI462493, AI480653, Aip, Akap1, Akap10, Akap8, Akna, Akr7a5, Alas1, Aldh3a2, Aldh9a1, Alg1, Alg10, Alg11, Alg12, Alg8, Alkbh3, Alkbh7, Amacr, Amd1, Anapc5, Ankle1, Ankle2, Ankra2, Ankrd26,
Ankrd39, Ankrd40, Ankrd52, Anks1, Anks3, Antxr2, Anxa11, Ap1g1, Ap2m1, Ap4e1, Apba3, Apbb3, Apeh, Araf, Arap1, Arcn1, Arel1, Arfgap1, Arfgef2, Arfip2, Arhgap11a, Arhgap26, Arhgap39, Arid5a, Arl13b,
Arl15, Arl2, Arl6ip4, Armc10, Armc6, Armc8, Arpc1a, Arpc3, Asb13, Ascc3, Atat1, Atf6b, Atf7, Atg12, Atg14, Atg16l1, Atg16l2, Atg4a, Atg5, Atl1, Atox1, Atp13a2, Atp2a3, Atp5f1b, Atp5f1c,
Atp5f1d, Atp5me, Atp5mj, Atp5pf, Atp5po, Atp6ap1, Atp6v0b, Atp6v1e1, Atp9b, Atrip, Rad54l, Atxn7l1, Atxn7l3b, AU040320, Auh, Aup1, AV039307, Aven, AW209491, AW554918, Axin1, B3glct, B4galt3, Babam2, Bak1,
Bard1, Bbln, Bbs9, BC002163, BC003965, BC005561, BC016423, BC017158, BC020402, BC025920, BC029214, BC029722, BC030867, BC031361, BC035044, BC037034, BC090627, Bcar3, Bcl10, Bcl2l12, Bclaf1, Becn1, Bet1, Bet1l, Bhlha15,
Bhlhb9, Bkgd, Bltp2, Blzf1, Bms1, Bnip1, Bod1l, Bola3, Bpnt1, Brap, Brd9, Brf1, Brip1, Brk1, Brms1l, Bscl2, Btaf1, Btg2, Bub3, Bud31, Bysl, C030006K11Rik, C1galt1c1, C2cd3, C920009B18Rik,
C920021L13Rik, Caap1, Cab39, Cacfd1, Cad, Calcoco1, Calm1, Calr3, Cand1, Capns1, Capza1, Cars1, Casd1, Casp8ap2, Cbarp, Cbr4, Cbx6, Cc2d1a, Ccar1, Ccar2, Ccdc124, Ccdc127, Ccdc138, Ccdc142, Ccdc174,
Ccdc191, Ccdc25, Ccdc51, Ccdc57, Ccdc66, Ccdc69, Ccdc71, Ccdc85b, Ccdc88b, Ccdc97, Ccm2, Ccndbp1, Ccnj, Ccnk, Ccnq, Ccnt2, Ccp110, Ccpg1, Ccs, Cct5, Cct8, Ccz1, Cd164, Cd24a, Cd2bp2,
Cd83, Cdan1, Cdc16, Cdc23, Cdc37, Cdc5l, Cdca8, Cdk5rap1, Cdk7, Cdkal1, Cdkn1a, Cdkn1b, Cebpg, Cebpzos, Cenatac, Cenpa, Cenph, Cenpn, Cenpt, Cenpw, Cep152, Cep162, Cep250, Cep295, Cep63,
Cep85l, Cept1, Cfdp1, Chaf1a, Chaf1b, Chchd1, Chchd5, Chchd7, Chd6, Cherp, Chfr, Chid1, Chkb, Chlsn, Chm, Chmp1a, Chmp1b, Chmp5, Chpf2, Chst14, Chsy1, Chtf18, Chtf8, Ciao1, Ciao3,
Ciapin1, Cic, Cilk1, Cipc, Cisd2, Ckap2, Cks1b, Clcc1, Clcn6, Clk4, Clpb, Clpx, Cmas, Cmc1, Cmtm3, Cmtm6, Cndp2, Cnnm3, Cnot10, Cnpy2, Coa3, Coa4, Coa5, Coa8, Cog6,
Cog7, Coil, Colgalt1, Commd2, Commd3, Copg1, Copg2, Cops2, Cops3, Cops6, Cops7a, Cops7b, Cops8, Cops9, Coq10b, Coq2, Coq5, Coq6, Coq8a, Coq9, Cox18, Cox19, Cox5a, Cox5b, Cox6c,
Cox7a2, Cox8a, Cpne1, Cpq, Cpsf1, Cpsf6, Cpt1c, Crls1, Crtc1, Cse1l, Csgalnact1, Csnk1g3, Csnk2a1, Csnk2a2, Csnk2b, Cstad, Cstb, Ctnnbl1, Ctu2, Ctxn3, Cul1, Cux1, Cwf19l2, Cyb561a3, Cyb5d2,
Cyc1, Cyp51, Cyth4, D030047H15Rik, D17H6S53E, D330023K18Rik, D330041H03Rik, D3Ertd751e, D5Ertd579e, D8Ertd738e, Daam1, Daglb, Dapk3, Dars2, Daxx, Dazap1, Dbt, Dcaf1, Dcaf10, Dcaf12, Dcaf5, Dclre1b, Dcp2, Dcph1, Dcps,
Dctn5, Dctpp1, Ddb2, Ddx1, Ddx11, Ddx24, Ddx28, Ddx41, Ddx5, Ddx51, Ddx54, Ddx55, Dele1, Desi2, Dffa, Dgkg, Dhdds, Dhdh, Dhfr, Dhodh, Dhrs13, Dhx16, Dhx34, Dhx35, Dhx8,
Dido1, Dimt1, Dip2b, Dis3l2, Dlg1, Dmac1, Dmac2l, Dmap1, Dnaaf4, Dnaaf8, Dnai1, Dnaja4, Dnajb1, Dnajb13, Dnajc1, Dnajc11, Dnajc17, Dnajc18, Dnajc19, Dnajc28, Dnajc3, Dnal4, Dnase2a, Dnpep, Dnttip1,
Dnttip2, Dock8, Dohh, Dolk, Dop1a, Dpcd, Dph2, Dph3, Dph5, Dpm2, Dpm3, Dpp8, Dpp9, Dram2, Drc7, Dscc1, Dtwd1, Dtwd2, Dus2, Dusp16, Dvl2, Dxo, E2f4, Ebna1bp2, Ech1,
Ecsit, Ect2, Edc3, Eed, Eef1d, Eef2kmt, Efl1, Ehbp1l1, Ehd2, Eif1a, Eif1ax, Eif2b3, Eif2s3x, Eif3j1, Eif3j2, Eif4a1, Eif4a3, Eif4ebp1, Eif4enif1, Eif4g1, Eif4g2, Eif4h, Eif6, Elac1, Elac2,
Elavl1, Elovl1, Elp2, Emc1, Emc3, Emc7, Emc8, Eme1, Eme2, Eml3, Enc1, Endov, Eno4, Enoph1, Enpp4, Eogt, Epb41l5, Epn1, Ercc3, Ercc4, Ercc6l, Ercc8, Erlin2, Ero1b, Ess2,
Erf, Ets2, Exoc3, Exoc7, Exosc1, Exosc2, Exosc6, Exosc9, Extl2, Extl3, Faap100, Fads6, Faf2, Fahd2a, Faim, Fam110a, Fam13b, Fam185a, Fam199x, Fam204a, Fam3a, Fam43a, Fam91a1, Fam98a, Fanca,
Fanci, Fancl, Fas, Fastkd2, Fastkd3, Fastkd5, Fau, Fbl, Fbxl20, Fbxl9, Fbxo22, Fbxo34, Fbxo36, Fbxo46, Fbxo47, Fbxo48, Fbxw11, Fbxw8, Fbxw9, Fcf1, Fcsk, Fech, Fggy, Fibp, Fignl1,
Fis1, Fitm2, Fkbp15, Fkbp3, Fkbpl, Fkrp, Flii, Fmr1, Fnta, Foxo1, Fpgs, Frg1, Fsd1, Fxr1, G6pc3, G730013B05Rik, Gabpb2, Galc, Galnt2, Gatb, Gatd3a, Gba1, Gba2, Gcc1, Gcfc2,
Gcsh, Gdap1, Gdap2, Gemin7, Gfer, Gfm1, Gfus, Ggh, Ggnbp1, Ggnbp2, Ggt7, Ghdc, Gimap1, Gins2, Gle1, Glipr2, Glrx3, Glul, Gm10069, Gm10785, Gm10941, Gm12669, Gm14023, Gm16023, Gm16576,
Gm20324, Gm20605, Gm2518, Gm38431, Gm4013, Gm5464, Gm5617, Gm6644, Gm6787, Gm6793, Gmnn, Gmppa, Gmppb, Gnpda1, Gnpda2, Gnptg, Golga3, Gorasp2, Gosr1, Gpam, Gpank1, Gpatch1, Gpatch11, Gpatch8, Gpbar1,
Gpbp1, Gpd1l, Gpkow, Gpn2, Gpr107, Gpx4, Grcc10, Grk5, Grsf1, Gsdmd, Gskip, Gss, Gstp1, Gtf2a1, Gtf2e2, Gtf2f2, Gtf2h2, Gtf2h3, Gtf3a, Gtf3c2, Gtf3c3, Gtpbp8, Gtse1, H1f2, H2-K1,
H2aj, H2az2, H6pd, Habp4, Hace1, Haspin, Haus2, Haus3, Haus4, Haus5, Hbp1, Hccs, Hcfc1r1, Hcfc2, Hdac10, Hdlbp, Heatr1, Helb, Herc4, Herpud2, Hexa, Hgh1, Hic2, Hikeshi, Hk1os,
Hltf, Hmgcr, Hmox1, Hnrnph1, Hoxc4, Hpf1, Hprt1, Hps6, Hsbp1, Hsf1, Hspa4, Hspa5, Hspd1, Htra2, Htt, Hus1, Hyls1, Iars1, Iars2, Ice2, Icmt, Idh3g, Idua, Ier5, Ifngr1,
Ifrd1, Ifrd2, Ift122, Ift140, Ift22, Ift38, Iftap, Igbp1, Ighmbp2, Il10rb, Il17ra, Il2rb, Il6ra, Ilf3, Immt, Impact, Impdh2, Incenp, Ing5, Inpp5e, Rif1, Insr, Ints1, Ints2, Ints9,
Ip6k3, Ipo9, Irak1, Irak2, Irf2bp1, Irf2bpl, Irf3, Irf4, Irf5, Irgc, Irgq, Ist1, Itch, Itga4, Itm2b, Itpa, Itprid2, Iws1, Jagn1, Jmjd4, Jmjd6, Jmjd8, Jtb, Junb, Kansl2,
Kat2a, Kat8, Katna1, Katnal1, Kbtbd3, Kcnc3, Kctd13, Kctd18, Kctd3, Kctd5, Kdm2a, Kdm5b, Kif13b, Kif15, Kif18b, Kif3b, Kif3c, Kif5b, Klhdc3, Klhdc4, Klhl11, Klhl18, Klhl21, Klhl24, Klhl9,
Klk4, Kpnb1, Krr1, Krtcap2, Kti12, Lage3, Lamp1, Larp7, Lcmt1, Lcmt2, Ldah, Ldb1, Dld, Ldlr, Lemd2, Leprotl1, Letm1, Lin37, Tgs1, Llgl1, Llgl2, Llph, Lman1, Lmf1, Lmln,
Lmna, Lmnb2, Lnx2, Lpar2, Lpgat1, Lrch3, Lrch4, Lrig2, Lrrc41, Lrrc47, Lrrcc1, Lsm2, Lsm3, Lsm7, Lss, Lta, Ltn1, Luc7l, Luc7l3, Lyar, Lyl1, Lypla2, Lyrm2, Lysmd2, Lztfl1,
Lztr1, Macroh2a1, Mad2l1, Mad2l1bp, Mafk, Magoh, Magt1, Maip1, Malsu1, Man1a, Man1a2, Map10, Map2k1, Map2k3, Map2k4, Map2k5, Map2k6, Map3k11, Map3k2, Mapk1ip1l, Marchf7, Marcks, Mark2, Mark3, Mars1,
Mau2, Mavs, Mbd1, Mbip, Mboat7, Mcat, Mccc1, Mcfd2, Mcl1, Mcm4, Mcm6, Mcoln1, Mcu, Mdm2, Me2, Mecr, Med10, Med23, Med24, Med9, Meis3, Memo1, Mesd, Mettl15, Mettl18,
Mettl23, Mettl6, Mff, Mfn1, Mfn2, Mfsd1, Micu2, Mief1, Mier2, Miip, Mink1, Minpp1, Mir1900, Mir1955, Mir320, Mir5122, Mir718, Mitd1, Mkln1, Mkrn1, Mlh1, Mllt1, Mlycd, Mmab, Mmachc,
Mms22l, Moap1, Mob1b, Mob2, Mob4, Mon1a, Morc3, Mospd1, Mospd3, Mphosph10, Mphosph8, Mpi, Mpz, Mrm3, Mrpl10, Mrpl14, Mrpl16, Mrpl2, Mrpl24, Mrpl27, Mrpl28, Mrpl34, Mrpl35, Mrpl37, Mrpl38,
Mrpl41, Mrpl44, Mrpl50, Mrpl52, Mrpl54, Mrps10, Mrps11, Mrps16, Mrps18c, Mrps2, Mrps22, Mrps27, Mrps30, Mrps31, Mrps35, Mrs2, Msmo1, Mta2, Mtch1, Mtcp1, Mterf4, Mtf2, Mtfr1l, Mtg1, Mthfsd,
Mtif3, Mtmr1, Mtpap, Mtrex, Mul1, Mvb12a, Mybbp1a, Myh9, Myl12b, Myl6b, Myo1g, Mysm1, Myzap, N4bp2l2, Naa10, Naa16, Naa20, Naa40, Nabp2, Nacc1, Nagk, Nanos1, Napa, Napg, Napsa,
Nat8f1, Natd1, Naxd, Naxe, Nbas, Ncapg2, Ncbp3, Nceh1, Ncoa2, Ncoa3, Ndor1, Drg1, Ndst2, Ndufa1, Ndufa10, Ndufa11, Ndufa12, Ndufa2, Ndufa9, Ndufaf4, Ndufaf5, Ndufaf8, Ndufb10, Ndufb7, Ndufs4,
Ndufs5, Ndufv2, Necap2, Nedd9, Nek4, Nelfe, Nemf, Neu1, Nfatc3, Nrf1, Nfkb1, Nfkbie, Nfrkb, Nfxl1, Nfya, Ngdn, Ngrn, Nicn1, Ninl, Nip7, Nipa2, Nipsnap2, Nit1, Nle1, Nmd3,
Nme3, Nme6, Nmnat1, Noazfp, Noc4l, Nol6, Nol8, Nom1, Nono, Nop10, Nop58, Nosip, Npcd, Npm3, Nprl3, Nqo2, Nr1d2, Nr4a1, Nrde2, Nsfl1c, Nsrp1, Nsun5, Nt5c3, Nt5c3b, Nthl1,
Nub1, Nubp2, Nubpl, Nudc, Nudcd2, Nudt16l1, Nup107, Nup160, Nup188, Nup210, Nup37, Nup58, Nup93, Nus1, Lnpk, Nutf2, Nutf2-ps1, Odf2, Ogfod1, Ogg1, Ola1, Opa1, Orai3, Orc3, Orc5,
Ormdl1, Os9, Osbpl11, Osbpl1a, Oser1, Ostm1, Otud6b, Otud7b, Ovca2, Oxa1l, Oxnad1, P4htm, Pafah1b1, Pafah1b2, Palb2, Pam16, Parpbp, Pars2, Pbdc1, Pcgf3, Pcif1, Pcna, Pcnp, Pcx, Pdcd2l,
Pdcd6, Pdcd6ip, Pdcd7, Pdcl, Pde3b, Pdf, Pdia3, Pdia4, Pdia6, Pdp2, Pdrg1, Pdss1, Pef1, Pet100, Pex2, Pex3, Pex6, Pex7, Pfdn2, Pfdn5, Pfkfb3, Pgpep1, Pgrmc1, Pgs1, Phactr4,
Phaf1, Phc3, Pheta1, Phf14, Phf21b, Phtf1os, Phykpl, Pi4kb, Pias3, Picalm, Pick1, Pigq, Pigyl, Pih1d1, Pik3c2b, Pik3r6, Pinx1, Pisd, Pisd-ps1, Pisd-ps2, Pisd-ps3, Pitpnb, Pla2g15, Plcg1, Plekha3,
Plekhj1, Plekhm3, Plekho2, Plk2, Plk4, Plpp6, Plrg1, Plscr1, Plxna3, Pmepa1, Pms2, Pnn, Pnpla6, Pofut2, Pofut4, Pola2, Pold4, Pole4, Polg2, Poll, Poln, Polr1a, Polr1b, Polr2c, Polr2h,
Polr2i, Polr2j, Polr3a, Polr3f, Polr3gl, Pom121, Pomgnt1, Pop4, Pop7, Pou2f2, Ppfibp1, Ppib, Ppid, Ppie, Ppih, Ppil3, Ppm1f, Ppm1g, Ppp1r2, Ppp1r37, Ppp2r3c, Ppp4c, Preb, Prelid1, Primpol,
Prkab2, Prkag1, Prkca, Prkcsh, Prkd2, Prmt2ip, Prnp, Prorsd1, Prpf18, Psenen, Psip1, Pskh1, Psma6, Psmb6, Psmc2, Psmc3ip, Psmc4, Psmc6, Psmd13, Psmd9, Psme2, Psme3ip1, Psmg2, Psph, Ptcd1,
Tep1, Ptpa, Ptpn2, Ptpn6, Ptpra, Lars1, Ptprs, Ptrh2, Ptrhd1, Pts, Pttg1ip, Pum1, Pus3, Pwp2, Pycr2, Pygo2, Pyroxd1, Qrich1, Qrsl1, Rab10os, Rab11fip4os1, Rab1b, Rab20, Rab22a, Rab23,
Rab24, Rab2b, Rabac1, Rabep2, Rabggta, Rabif, Rabl3, Rac1, Rac2, Rad23a, Rad51c, Rad52, Rad54b, Rad54l2, Rad9a, Rae1, Rai1, Ramac, Ramacl, Ranbp1, Ranbp3, Ranbp6, Rars2, Rasa1, Rasal2,
Rasgef1b, Raver1, Rb1, Rbfox2, Rbm12, Rbm14, Rbm17, Rbm18, Rbm22, Rbm25, Rbm26, Rbm28, Rbm3os, Rbm41, Rbm42, Rbm7, Rbx1, Rcbtb1, Rcsd1, Pan2, Recql, Recql5, Rela, Retsat, Rex1bd,
Rfxap, Rgs9, Rhbdd1, Rhbdd3, Rictor, Ring1, Rinl, Riok2, Riox1, Rmi2, Rmp24, Rnaseh2a, Rnaseh2b, Rnaseh2c, Rnf103, Rnf111, Rnf115, Rnf123, Rnf126, Zfp36, Rnf2, Rnf25, Rnf41, Rnft1, Rngtt,
Ro60, Rogdi, Romo1, Rpain, Rpap2, Rpia, Rpl13, Rpl18, Rpl18a, Rpl23a, Rpl36, Rpl7a, Rpp25l, Rpph1, Rps12, Rps13, Rps15, Rps2, Rpusd2, Rpusd4, Rrp15, Rrp1b, Rsbn1, Rsl1d1, Rsl24d1,
Rtca, Rtf1, Rtn3, Rubcn, Rwdd3, S1pr3, Safb, Samd8, Samm50, Sart1, Saxo2, Sbds, Sbno1, Sbno2, Scaf1, Scaf4, Scap, Sccpdh, Scly, Scyl2, Sdf2l1, Sdhb, Sdhd, Sec13, Sec22b,
Sec31a, Sec61a1, Sec63, Secisbp2, Selenoh, Selenok, Selenos, Sem1, Senp5, Sephs2, Sepsecs, Septin10, Septin8, Serhl, Serinc1, Setdb1, Sf3a3, Sf3b5, Sfxn5, Sgsm3, Sh2b3, Sh3bgrl3, Sh3bp1, Sh3glb1, Sharpin,
Shcbp1, Shld2, Sidt2, Sik2, Sil1, Sir2l1, Sirt1, Sirt3, Ska2, Slbp, Slc10a3, Slc11a2, Rfc1, Slc25a20, Slc25a26, Slc25a32, Slc25a33, Slc25a36, Slc25a37, Slc25a40, Slc30a1, Slc30a9, Slc33a1, Slc35a1, Slc35a2,
Slc35a3, Slc35a5, Slc35b4, Slc35h1, Nat2, Slc38a10, Slc38a9, Slc39a1, Slc43a3, Slc4a2, Slc50a1, Rft1, Slc61a1, Slc68a1, Slc72a1, Slc7a6, Slc7a6os, Slc9a1, Slf2, Slfnlnc, Sltm, Smad2, Smad5, Smarca4, Smarcad1,
Smarcc2, Smarcd2, Smchd1, Smg1, Smg8, Smim11, Smim12, Smim14, Smim15, Smim7, Smim8, Smpd4, Snapc1, Snapc2, Snapc5, Snd1, Snhg17, Snhg26, Snhg7, Snhg9, Snip1, Snord65, Snrnp200, Snrnp48, Snrpb2,
Snrpc, Snu13, Snupn, Snw1, Snx1, Snx3, Snx32, Snx6, Snx9, Sos1, Sowahc, Spag5, Spata33, Spata7, Spats1, Spc25, Spdl1, Sphk2, Spout1, Sppl2a, Sppl2b, Sprtn, Sptlc1, Add1, Srek1ip1,
Srfbp1, Srp19, Srrt, Srsf7, Ssbp3, Ssna1, St7l, St8sia6, Stamos, Stard3nl, Stard7, Stat6, Stk16, Stk36, Stk4, Stoml1, Strada, Strap, Strip1, Stx18, Stxbp2, Sub1, Suclg1, Sufu, Sugp1,
Supt7l, Surf1, Syf2, Synj1, Synj2bp, Synrg, Sys1, Syvn1, Taf11, Taf1c, Taf3, Taf4b, Taf8, Tango2, Taok2, Tap1, Tarbp1, Tars2, Tatdn3, TAZ, Tbc1d15, Tbc1d19, Tbc1d20, Tbc1d22a, Tbc1d22b,
Tbc1d23, Tbc1d31, Tbcb, Tbccd1, Tbck, Tbrg1, Tcaim, Tcea1, Tcf19, Tchp, Tcof1, Tdp2, Tdrd3, Tecpr1, Tecpr2, Tefm, Terf1, Tex10, Tfeb, Tfpt, Tgds, Thap4, Thg1l, Thoc1, Thoc5,
Thumpd1, Thumpd2, Tiam2, Timm10b, Timm22, Timm29, Timm44, Timm8b, Tinf2, Tiprl, Tjap1, Tle3, Tle6, Tlr9, Tm2d1, Tmco4, Tmco6, Tmed5, Tmed9, Tmem101, Tmem106b, Tmem134, Tmem158, Tmem160, Tmem167b,
Tmem179b, Tmem183a, Tmem201, Tmem203, Tmem208, Tmem209, Tmem214, Tmem222, Tmem223, Tmem234, Tmem242, Tmem33, Tmem39b, Tmem44, Tmem62, Tmem64, Tmem69, Tmem80, Tmem94, Tmem9b, Tmpo, Tmx1, Tnfaip3, Tnfrsf12a, Tnni2,
Tnpo2, Tnrc6c, Toe1, Tomm22, Tomm5, Tonsl, Top1, Top3b, Tor1a, Tpx2, Tra2a, Trabd, Traf3ip2os1, Traf6, Traip, Trap1, Trappc12, Trappc13, Trappc3, Trappc4, Trappc5, Trdmt1, Trim24, Trim27, Trim32,
Trim37, Trim41, Trim68, Trim8, Trip11, Trip13, Trir, Trmt1, Trmt11, Trmt1l, Trmt5, Trmt61a, Trmu, Trnau1ap, Trnt1, Trp53cor1, Trp53i13, Trpm7, Tsc2, Tsc22d3, Tsen15, Tsen2, Tsnax, Tspan4, Tspan6,
Tspyl1, Tspyl3, Tssc4, Tstd2, Ttbk2, Ttk, Ttc1, Ttc14, Ttc3, Ttc33, Ttc4, Ttc5, Ttc7, Ttll12, Ttll13, Tubb2a, Tubb3, Tubd1, Tube1, Tubg1, Tubg2, Tubgcp2, Tubgcp3, Tubgcp5, Tubgcp6, Tug1,
Tut1, Twf2, Twnk, Txn1, Txndc11, Txndc15, Txndc16, Txnl4b, Txnrd2, Tyw3, U2af2, Uba2, Uba3, Ube2b, Ube2c, Ube2d-ps, Ube2d1, Ube2e1, Ube2g1, Ube2k, Ube2m, Ube2r2, Ube2w, Ube3c, Ube4a,
Ubiad1, Ublcp1, Ubox5, Ubr1, Ubxn1, Ubxn11, Ubxn6, Uck1, Ufm1, Ufsp2, Uimc1, Umad1, Umps, Unc119, Upf3a, Uqcc1, Uqcc2, Uqcr11, Uqcrb, Uqcrc1, Uqcrc2, Usp10, Usp21, Usp40, Usp48,
Utp25, Vamp2, Vars2, Vcpkmt, Vezf1, Vezt, Vmn2r29, Vps11, Vps26a, Vps26c, Vps28, Vps33a, Vps37a, Vps37b, Blm, Vps50, Vps51, Vps53, Vps72, Wars1, Was, Wdr18, Wdr24, Wdr25, Wdr62, Wdr70,
Wdr82, Wdr93, Whamm, Xrcc2, Xrcc6, Xrn2, Yae1d1, Yars1, Ybey, Yipf4, Yju2b, Ylpm1, Yrdc, Ythdf1, Ythdf2, Ywhag, Ywhah, Zbed3, Zbtb25, Zbtb26, Zbtb3, Zbtb43, Zbtb49, Zbtb5, Zbtb9,
Zc3h18, Zc4h2, Zcchc2, Zdhhc1, Zdhhc17, Zdhhc21, Zdhhc24, Zdhhc4, Zdhhc7, Zdhhc9, Zfp1, Zfp101, Zfp110, Zfp113, Zfp119a, Zfp120, Zfp128, Zfp14, Zfp182, Zfp207, Zfp235, Zfp236, Zfp251, Zfp260, Zfp263,
Zfp266, Zfp267, Zfp280b, Zfp280c, Zfp282, Zfp317, Zfp319, Zfp322a, Zfp326, Zfp346, Zfp35, Zfp358, Zfp367, Zfp382, Zfp383, Zfp384, Zfp386, Zfp39, Zfp397, Zfp40, Zfp418, Zfp420, Zfp426, Zfp445, Zfp449,
Zfp455, Zfp456, Zfp457, Zfp472, Zfp51, Zfp511, Zfp54, Zfp568, Zfp58, Zfp593, Zfp597, Zfp605, Zfp606, Zfp617, Zfp62, Zfp622, Zfp623, Zfp64, Zfp65, Zfp691, Zfp692, Zfp707, Zfp709, Zfp712, Zfp747,
Zfp748, Zfp764, Zfp770, Zfp771, Zfp772, Zfp773, Zfp780b, Zfp790, Zfp799, Zfp809, Zfp81, Zfp827, Zfp839, Zfp84, Zfp87, Zfp870, Zfp871, Zfp873, Zfp874b, Zfp879, Zfp90, Zfp930, Zfp935, Zfp946, Zfp949,
Zfp952, Zfp953, Zfp954, Zfp959, Zfp974, Zfp983, Zhx3, Zkscan1, Zkscan3, Zmat1, Zmat2, Zmiz1, Zmym1, Znrd2, Zpr1, Zscan12, Zscan20, Zscan22, Zscan26, Zswim8, Zup1, Zyx, Zzz3
